# glial cell development

Organism: Mus musculus
Source: miEAA, miRPathDB GO Biological process mature

microRNAs (3):
mmu-miR-568, mmu-miR-1948-3p, mmu-miR-1949
